Compound: PD183010
Species: Homo sapiens
Database: Probes & Drugs

Targets (6):
- CYP2C19 (cytochrome P450 family 2 subfamily C member 19): biochemical pActivity 4.38
- CYP1A2 (cytochrome P450 family 1 subfamily A member 2): biochemical pActivity 5.81
- CYP3A4 (cytochrome P450 family 3 subfamily A member 4): biochemical pActivity 5.21
- CYP2C9 (cytochrome P450 family 2 subfamily C member 9): biochemical pActivity 4.55
- CYP11B1 (cytochrome P450 family 11 subfamily B member 1): cellular pActivity 5.4
- CYP11B2 (cytochrome P450 family 11 subfamily B member 2): cellular pActivity 8.11
